# FLT1 (fms related receptor tyrosine kinase 1)

Organism: Homo sapiens
Source: TFLink, small-scale evidence

Targets (1):
- PTGIR (prostaglandin I2 receptor): chromatin immunoprecipitation assay, electrophoretic mobility shift assay [HTRI]; PMID 22900683, 19118563
